Organism: Homo sapiens
Source: Harmonizome dataset HMDB Metabolites of Enzymes
Set type: metabolite
Association: protein-metabolite associations by manual literature curation
Measurement: association by literature curation

Genes (34):
APOA1, APOA4, APOA5, APOB, APOC3, APOE, CD36, CEL, CES1, CETP, CPT1A, CPT1B, CPT2, DGAT1, DGAT2, LIPA, LIPC, LIPE, LIPF, LIPG, LPL, MGLL, MOGAT1, MOGAT2, MOGAT3,
MTTP, P4HB, PLB1, PNLIP, PNLIPRP1, PNLIPRP2, PNPLA3, PNPLA4, SLC27A1

Set: TG(14:1(9Z)/20:3(5Z,8Z,11Z)/18:1(11Z))
Link: http://www.hmdb.ca/metabolites/HMDB48002
